Organism: Candida albicans SC5314
Source: Candida Genome Database phenotype annotations

Genes whose perturbation gives this phenotype (1):
- ROA1 (Roa1p): null, homozygous diploid, classical genetics PMID:26975389

Phenotype: resistance to chemicals: increased (econazole)
Parent terms: is a resistance to chemicals: increased
